# Acr

Organism: Mus musculus
Source: miEAA, miRTarBase mature

microRNAs (3):
- mmu-miR-381-3p
- mmu-miR-539-3p
- mmu-miR-669f-3p
